Gene group: Large cytoplasmic staufen rnp granules (LSTAU)
Species: Drosophila melanogaster
Database: FlyBase gene groups
Identifier: FBgg0001815

Members (4):
fne, lncRNA:mimi, Rbp9, stau
